GO term: C21-steroid hormone biosynthetic process
Species: Xenopus tropicalis
Database: Gene Ontology annotations
Description: The chemical reactions and pathways resulting in the formation of C21-steroid hormones, steroid compounds containing 21 carbons which function as hormones.
Identifier: GO:0006700
Synonyms: C21-steroid hormone anabolism; C21-steroid hormone biosynthesis; C21-steroid hormone formation; C21-steroid hormone synthesis
Parent terms: is a C21-steroid hormone metabolic process; is a hormone biosynthetic process; is a steroid hormone biosynthetic process
Aspect: biological process
Evidence codes: IBA biological aspect of ancestor; IEA electronic annotation

Genes annotated directly (1):
- cyp11a1 (cytochrome P450 family 11 subfamily A member 1): acts upstream of or within, IEA | involved in, IBA

Genes annotated directly: involved in, IBA (8):
cyp24a1 cyp27a1 cyp27a1.3 cyp27c1 il17d LOC100496967 LOC101731070 LOC116407844
